single-stranded RNA binding
Homo sapiens, Harmonizome dataset GO Molecular Function Annotations 2025

Interacting selectively and non-covalently with single-stranded RNA. (Gene Ontology, GO_0003727)

Link: http://amigo.geneontology.org/amigo/term/GO:0003727
Set type: molecular function
Association: gene-molecular function associations from curated gene annotations
Measurement: association by literature curation

Genes (46):
A1CF, ADARB2, AGO1, AGO2, AGO3, AGO4, AQR, CNBP, DDX11, DDX3X, DDX60, DDX60L, DHX58, DHX9, EIF4B, EIF4H, ENDOV, EXOSC10, FMR1, FXR1, HNRNPA1, HNRNPF, HNRNPU, IFIH1, IFIT5,
IGHMBP2, ILF3, JMJD6, L1TD1, LACTB2, LONP1, POLR2G, PTBP1, PUS1, RBM11, RBM7, RIGI, SCAF1, SNRPC, STRBP, TLR7, TLR8, U2AF2, ZCCHC13, ZFR, ZFR2
